Gene list: Idiopathic achalasia ORPHA:930
Species: Homo sapiens
Database: Enrichr library Orphanet Augmented 2021
Set type: genes associated with a disease
Resource: http://www.orphadata.org/

Genes (104):
- RILPL2 (Rab interacting lysosomal protein like 2)
- HNRNPA1P54 (heterogeneous nuclear ribonucleoprotein A1 pseudogene 54)
- TLR7 (toll like receptor 7)
- KLF8 (KLF transcription factor 8)
- MPV17L (MPV17 mitochondrial inner membrane protein like)
- KIR3DX1 (killer cell immunoglobulin like receptor, three Ig domains X1 (pseudogene))
- KCNB1 (potassium voltage-gated channel subfamily B member 1)
- RASGRP3 (RAS guanyl releasing protein 3)
- LILRB4 (leukocyte immunoglobulin like receptor B4)
- KLHL6 (kelch like family member 6)
- IL16 (interleukin 16)
- NIBAN3 (niban apoptosis regulator 3)
- LST1 (leukocyte specific transcript 1)
- MPEG1 (macrophage expressed 1)
- TOGARAM2 (TOG array regulator of axonemal microtubules 2)
- HLA-DQB1 (major histocompatibility complex, class II, DQ beta 1)
- GBP4 (guanylate binding protein 4)
- SPIB (Spi-B transcription factor)
- REL (REL proto-oncogene, NF-kB subunit)
- SLFN12L (schlafen family member 12 like)
- CYSLTR1 (cysteinyl leukotriene receptor 1)
- WDFY4 (WDFY family member 4)
- NOS1 (nitric oxide synthase 1)
- ZNF26 (zinc finger protein 26)
- APOL4 (apolipoprotein L4)
- SLC24A4 (solute carrier family 24 member 4)
- C5AR2 (complement C5a receptor 2)
- FGD2 (FYVE, RhoGEF and PH domain containing 2)
- CRLF1 (cytokine receptor like factor 1)
- ATP9B (ATPase phospholipid transporting 9B)
- TRIM72 (tripartite motif containing 72)
- ASPA (aspartoacylase)
- ARHGAP15 (Rho GTPase activating protein 15)
- ZNF506 (zinc finger protein 506)
- PLEK (pleckstrin)
- HCK (HCK proto-oncogene, Src family tyrosine kinase)
- NAIP (NLR family apoptosis inhibitory protein)
- FGR (FGR proto-oncogene, Src family tyrosine kinase)
- PDE1B (phosphodiesterase 1B)
- HAVCR2 (hepatitis A virus cellular receptor 2)
- CD180 (CD180 molecule)
- POU2AF1 (POU class 2 homeobox associating factor 1)
- SNX20 (sorting nexin 20)
- P2RX7 (purinergic receptor P2X 7)
- CIITA (class II major histocompatibility complex transactivator)
- PARVG (parvin gamma)
- MX2 (MX dynamin like GTPase 2)
- PARP15 (poly(ADP-ribose) polymerase family member 15)
- MDM4 (MDM4 regulator of p53)
- FCGR2B (Fc gamma receptor IIb)
- HELB (DNA helicase B)
- FCRL5 (Fc receptor like 5)
- NCKAP1L (NCK associated protein 1 like)
- PRKCB (protein kinase C beta)
- PTPRC (protein tyrosine phosphatase receptor type C)
- IKZF3 (IKAROS family zinc finger 3)
- ACAP1 (ArfGAP with coiled-coil, ankyrin repeat and PH domains 1)
- CARINH (colitis associated IRF1 antisense regulator of intestinal homeostasis)
- ZC3H12D (zinc finger CCCH-type containing 12D)
- SLC2A5 (solute carrier family 2 member 5)
- MS4A7 (membrane spanning 4-domains A7)
- FCGR2C (Fc gamma receptor IIc (gene/pseudogene))
- TRAF3IP3 (TRAF3 interacting protein 3)
- RPS6KA5 (ribosomal protein S6 kinase A5)
- MYO1F (myosin IF)
- SASH3 (SAM and SH3 domain containing 3)
- LRRC25 (leucine rich repeat containing 25)
- LILRB2 (leukocyte immunoglobulin like receptor B2)
- CD163 (CD163 molecule)
- DOCK8 (dedicator of cytokinesis 8)
- ENTPD1 (ectonucleoside triphosphate diphosphohydrolase 1)
- CD53 (CD53 molecule)
- HLA-DQA1 (major histocompatibility complex, class II, DQ alpha 1)
- FGL2 (fibrinogen like 2)
- N4BP2L2 (NEDD4 binding protein 2 like 2)
- IGSF6 (immunoglobulin superfamily member 6)
- KLRD1 (killer cell lectin like receptor D1)
- CYTH4 (cytohesin 4)
- SPN (sialophorin)
- CD86 (CD86 molecule)
- LILRB1 (leukocyte immunoglobulin like receptor B1)
- ZNF333 (zinc finger protein 333)
- XAF1 (XIAP associated factor 1)
- GABPB2 (GA binding protein transcription factor subunit beta 2)
- CFLAR (CASP8 and FADD like apoptosis regulator)
- LAIR1 (leukocyte associated immunoglobulin like receptor 1)
- CLEC7A (C-type lectin domain containing 7A)
- N4BP2L1 (NEDD4 binding protein 2 like 1)
- IL10RA (interleukin 10 receptor subunit alpha)
- NCF1 (neutrophil cytosolic factor 1)
- CD74 (CD74 molecule)
- PLXDC1 (plexin domain containing 1)
- PECAM1 (platelet and endothelial cell adhesion molecule 1)
- SLC11A1 (solute carrier family 11 member 1)
- SIGLEC10 (sialic acid binding Ig like lectin 10)
- SCIMP (SLP adaptor and CSK interacting membrane protein)
- KCNMB1 (potassium calcium-activated channel subfamily M regulatory beta subunit 1)
- MS4A6A (membrane spanning 4-domains A6A)
- TLR10 (toll like receptor 10)
- IL12RB1 (interleukin 12 receptor subunit beta 1)
- CNR2 (cannabinoid receptor 2)
- FAM228B (family with sequence similarity 228 member B)
- ITGAX (integrin subunit alpha X)
- CD84 (CD84 molecule)
